# ceramide cholinephosphotransferase activity

Organism: Gallus gallus
Source: Gene Ontology annotations
Aspect: molecular function
Evidence codes: IBA biological aspect of ancestor; IEA electronic annotation; ISS sequence or structural similarity

Catalysis of the reaction: CDP-choline + ceramide = CMP + H+ + sphingomyelin.

Genes annotated directly (2):
- SGMS1 (sphingomyelin synthase 1): enables, IBA; IEA; ISS
- SGMS2 (sphingomyelin synthase 2): enables, IBA; IEA

Identifier: GO:0047493
Parent terms: is a phosphotransferase activity, for other substituted phosphate groups
